Organism: Saccharomyces cerevisiae
Source: YeastEnrichr library GO Biological Process 2018
Set type: genes annotated to a Gene Ontology biological process

Genes (27):
ARE1 ARE2 ERG1 ERG10 ERG11 ERG12 ERG13 ERG2 ERG20 ERG24 ERG25 ERG26 ERG27 ERG28 ERG29 ERG3 ERG4 ERG5 ERG6 ERG7 ERG8 ERG9 GRE2 HMG1 HMG2
MCR1 NCP1

Gene set: ergosterol metabolic process (GO:0008204)
